# astrocyte-dopaminergic neuron signaling

Organism: Sus scrofa
Source: Gene Ontology annotations
Aspect: biological process
Evidence codes: IEA electronic annotation

Cell-cell signaling that mediates the transfer of information from an astrocyte to a dopaminergic neuron.

Genes annotated directly (3):
- CTNNB1 (catenin beta 1): involved in, IEA
- FZD1 (frizzled class receptor 1): involved in, IEA
- WNT1 (Wnt family member 1): involved in, IEA

Identifier: GO:0036520
Synonyms: astrocyte-dopaminergic neuron cell signaling
Parent terms: is a glial cell-neuron signaling
